microRNA set: ZNF616
Species: Homo sapiens
Database: miEAA, miRTarBase mature

microRNAs (40):
hsa-miR-486-3p, hsa-miR-519d-5p, hsa-miR-3675-5p, hsa-miR-6833-3p, hsa-miR-4262, hsa-miR-146a-3p, hsa-miR-197-3p, hsa-miR-301b-5p, hsa-miR-4502, hsa-miR-4452, hsa-miR-3921, hsa-miR-329-5p, hsa-miR-183-5p, hsa-miR-3124-3p, hsa-miR-181d-5p, hsa-miR-3160-5p, hsa-miR-6845-3p, hsa-miR-181c-5p, hsa-miR-3191-5p, hsa-miR-335-3p, hsa-miR-556-5p, hsa-miR-579-3p, hsa-miR-382-3p, hsa-miR-587, hsa-miR-6809-3p,
hsa-miR-515-5p, hsa-miR-664b-3p, hsa-miR-4317, hsa-miR-181b-5p, hsa-miR-374a-3p, hsa-miR-4653-5p, hsa-miR-4768-5p, hsa-miR-5571-5p, hsa-miR-6873-3p, hsa-miR-301a-5p, hsa-miR-100-3p, hsa-miR-181d-3p, hsa-miR-5695, hsa-miR-181a-5p, hsa-miR-519e-5p
